Organism: Homo sapiens
Source: Harmonizome dataset HuBMAP ASCT+B Annotations
Set type: cell type
Association: gene-cell type associations from curated genetic association studies
Measurement: association by various assays and literature curation

Genes (10):
- CAVIN2 (caveolae associated protein 2)
- CCL21 (C-C motif chemokine ligand 21)
- FABP5 (fatty acid binding protein 5)
- LAPTM5 (lysosomal protein transmembrane 5)
- MMRN1 (multimerin 1)
- NTS (neurotensin)
- NUPR1 (nuclear protein 1, transcriptional regulator)
- PROX1 (prospero homeobox 1)
- TFF3 (trefoil factor 3)
- TFPI (tissue factor pathway inhibitor)

Gene set: Thoracic thymus_CT1_lymphatic endothelial cell
Link: http://purl.obolibrary.org/obo/CL_0002138
